# UDP-D-xylose:beta-D-glucoside alpha-1,3-D-xylosyltransferase activity

Organism: Homo sapiens
Source: Gene Ontology annotations
Aspect: molecular function
Evidence codes: IDA direct assay; IEA electronic annotation

Catalyzes the reaction: UDP-alpha-D-xylose + [protein with EGF-like domain]-3-O-(beta-D-glucosyl)-L-serine = UDP + [protein with EGF-like domain]-3-O-(alpha-D-xylosyl-(1->3)-beta-D-glucosyl)-L-serine.

Genes annotated directly (2):
- GXYLT2 (glucoside xylosyltransferase 2): enables, IEA
- GXYLT1 (glucoside xylosyltransferase 1): enables, IDA PMID:30169771; IEA

Identifier: GO:0140563
Parent terms: is a UDP-xylosyltransferase activity
